Organism: Aspergillus nidulans FGSC A4
Source: Gene Ontology annotations
Aspect: biological process
Evidence codes: IBA biological aspect of ancestor

Genes annotated directly: involved in, IBA (4):
ANIA_01332, ANIA_08947, exg1, exgB

Further genes annotated to more specific terms (7):
ANIA_11152 ANIA_08846 ANIA_07511 cwh41 gel1 gel2 ANIA_03730

GO term: fungal-type cell wall beta-glucan metabolic process
The chemical reactions and pathways involving beta-glucans, compounds composed of glucose residues linked by beta-D-glucosidic bonds, found in the walls of fungal cells.
Identifier: GO:0070879
Synonyms: fungal-type cell wall beta-glucan metabolism
Parent terms: is a cell wall beta-glucan metabolic process; is a fungal-type cell wall polysaccharide metabolic process; part of fungal-type cell wall biogenesis
Child terms with annotated genes: fungal-type cell wall beta-glucan biosynthetic process (7); fungal-type cell wall (1->3)-beta-D-glucan metabolic process (5)
